GO term: peroxisome
Species: Bos taurus
Database: Gene Ontology annotations
Description: A small organelle enclosed by a single membrane, and found in most eukaryotic cells. Contains peroxidases and other enzymes involved in a variety of metabolic processes including free radical detoxification, lipid catabolism and biosynthesis, and hydrogen peroxide metabolism.
Identifier: GO:0005777
Parent terms: is a microbody
Child terms with annotated genes: peroxisomal membrane (43); peroxisomal matrix (20)
Aspect: cellular component
Evidence codes: IBA biological aspect of ancestor; IEA electronic annotation; ISS sequence or structural similarity

Genes annotated directly (13):
- NUDT12 (nudix hydrolase 12): located in, IEA; ISS | is active in, IBA
- PHYH (phytanoyl-CoA 2-hydroxylase): is active in, IBA | located in, ISS; IEA
- ACOX1 (acyl-CoA oxidase 1): is active in, IBA | located in, IEA; ISS
- MFF (mitochondrial fission factor): located in, IEA; ISS | is active in, IBA
- MYO5A (myosin VA): colocalizes with, IEA
- DHRS4 (dehydrogenase/reductase 4): is active in, IBA | located in, IEA; ISS
- URAD (ureidoimidazoline (2-oxo-4-hydroxy-4-carboxy-5-) decarboxylase): is active in, IBA; IEA | located in, IEA
- UOX (urate oxidase): located in, IEA | is active in, IBA
- SCP2 (sterol carrier protein 2): is active in, IBA | located in, IEA; ISS
- MGAT4A (alpha-1,3-mannosyl-glycoprotein 4-beta-N-acetylglucosaminyltransferase A): located in, ISS
- FIS1 (fission, mitochondrial 1): located in, ISS
- IDI1 (isopentenyl-diphosphate delta isomerase 1): is active in, IBA | located in, ISS; IEA
- PEX16 (peroxisomal biogenesis factor 16): located in, ISS

Genes annotated directly: is active in, IBA | located in, IEA (11):
HACL1, PIPOX, SZT2, LONP2, CRAT, CROT, ACOXL, PRDX5, IDH1, PEX26, LACC1

Genes annotated directly: located in, IEA (50):
A0A3Q1MFW4 A0AAF6YN83 A0ABI0NQ98 ABCD1 ABCD2 ABCD3 ACAA1 ACAD10 ACOT8 ACOX2 ACOX3 AGPS DAO DDO ECH1 ECI2 EHHADH EPHX2 FAR1 FAR2 GNPAT GSTK1 HAO1 HSD17B4 IDE
IDH2 MARF1 MAVS MTARC2 MUL1 PAOX PECR PEX1 PEX11B PEX11G PEX12 PEX13 PEX14 PEX19 PEX3 PEX7 PMVK PNPLA8 SLC27A2 STING1 TMEM135 TYSND1 URAH VIM XDH

Genes annotated directly: is active in, IBA (7):
- ACBD5 (acyl-CoA binding domain containing 5)
- CAT (catalase)
- F1MNQ4
- LOC512541 (acyl-CoA thioesterase 4-like)
- NUDT17 (nudix hydrolase 17)
- PIK3C3 (phosphatidylinositol 3-kinase catalytic subunit type 3)
- SOD1 (superoxide dismutase 1)

Genes annotated directly: located in, ISS; IEA (9):
DNM1L, HAO2, HMGCL, HSDL2, KCNIP4, MVK, PEX5, PTGR3, RIDA

Shown not to apply (1):
- PMVK : located in, ISS

Further genes annotated to more specific terms (24):
- PXMP4 (peroxisomal membrane protein 4)
- PEX11A (peroxisomal biogenesis factor 11 alpha)
- NUDT7 (nudix hydrolase 7)
- SLC25A17 (solute carrier family 25 member 17)
- NBR1 (NBR1 autophagy cargo receptor)
- DHRS7B (dehydrogenase/reductase 7B)
- PEX2 (peroxisomal biogenesis factor 2)
- SYT7 (synaptotagmin 7)
- HMGCR (3-hydroxy-3-methylglutaryl-CoA reductase)
- PEX6 (peroxisomal biogenesis factor 6)
- MPV17L (MPV17 mitochondrial inner membrane protein like)
- CRYM (crystallin mu)
- ATAD1 (ATPase family AAA domain containing 1)
- LOC101903586 (peroxisomal membrane protein 11A-like)
- TMEM35A (transmembrane protein 35A)
- PJVK (pejvakin)
- TRIM37 (tripartite motif containing 37)
- PEX10 (peroxisomal biogenesis factor 10)
- PXMP2 (peroxisomal membrane protein 2)
- ABCD4 (ATP binding cassette subfamily D member 4)
- DECR2 (2,4-dienoyl-CoA reductase 2)
- ATM (ATM serine/threonine kinase)
- A0A3Q1MFZ9
- RAB8B (RAB8B, member RAS oncogene family)
